Organism: Homo sapiens
Source: GenCC gene-disease validity submissions

Genes (1):
- CARD11 (caspase recruitment domain family member 11): strong (autosomal dominant, Ambry Genetics); definitive (autosomal dominant, ClinGen) PMID:12154356 PMID:12356734; strong (autosomal dominant, Genomics England PanelApp); strong (autosomal dominant, Labcorp Genetics (formerly Invitae)) PMID:28628108 PMID:28826773

Disease: immunodeficiency 11b with atopic dermatitis
Identifier: MONDO:0054697
